Organism: Mus musculus
Source: miEAA, miRBase Seed family mature

microRNAs (1):
- mmu-miR-6958-3p

microRNA set: CAGCUGC
